cellular response to vascular endothelial growth factor stimulus
Rattus norvegicus, Gene Ontology annotations

Any process that results in a change in state or activity of a cell (in terms of movement, secretion, enzyme production, gene expression, etc.) as a result of a vascular endothelial growth factor stimulus.

Identifier: GO:0035924
Synonyms: cellular response to vascular endothelial growth factor; cellular response to VEGF
Parent terms: is a cellular response to growth factor stimulus
Child terms with annotated genes: vascular endothelial growth factor signaling pathway (23)
Aspect: biological process
Evidence codes: IBA biological aspect of ancestor; IEA electronic annotation; IEP expression pattern; ISO sequence orthology; ISS sequence or structural similarity

Genes annotated directly (6):
- Notch1 (notch receptor 1): involved in, ISS; IEA; ISO
- Akt1 (AKT serine/threonine kinase 1): acts upstream of or within, ISO
- Mapkapk2 (MAPK activated protein kinase 2): involved in, IBA; IEA; ISO
- Fn1 (fibronectin 1): involved in, IEP PMID:23269647
- Socs1 (suppressor of cytokine signaling 1): involved in, IEP PMID:30771456
- Prkd1 (protein kinase D1): involved in, ISS; IEA; ISO

Genes annotated directly: involved in, ISO (21):
Anxa1 Dll4 Egr3 Flt1 Flt4 Gab1 Gas1 Hspb1 Itgb1bp1 Mapk14 Mir196a1 Mir196a2 Mir20a Mir23a Mir27a Mir27b Nr4a1 Sema6a Spry2 Vegfa Xbp1

Genes annotated directly: involved in, IEA; ISO (4):
- Prkd2 (protein kinase D2)
- Map2k3 (mitogen activated protein kinase kinase 3)
- Ern1 (endoplasmic reticulum to nucleus signaling 1)
- Nrp1 (neuropilin 1)

Genes annotated directly: involved in, ISS; ISO (4):
Dab2ip, Kdr, Ramp2, Sphk1

Further genes annotated to more specific terms (17):
Dear, Fam222a, Foxc1, Hspa12b, Mir26a1, Myo1c, Nrp2, Nus1, Pdgfra, Pdgfrb, Pgf, Pik3ca, Pik3cd, Rela, Vegfb, Vegfc, Vegfd
